# Female anorgasmia

Organism: Homo sapiens
Source: Human Phenotype Ontology gene annotations

The persistent of recurrent difficulty, delay in, or absence of attaining orgasm following sufficient sexual stimulation and arousal.

Genes with this phenotype in their diseases (1):
- COQ2 (coenzyme Q2, polyprenyltransferase): Multiple system atrophy, cerebellar type (ORPHA:227510, frequent); Multiple system atrophy, parkinsonian type (ORPHA:98933, frequent)

Identifier: HP:0030015
Parent terms: is a Female sexual dysfunction; is a Anorgasmia
